Organism: Homo sapiens
Source: Enrichr library TISSUES Curated 2025 (part 2 of 4)
Set type: genes or proteins expressed in a tissue or cell type
Resource: https://tissues.jensenlab.org/Search

Genes, continued:
EBAG9, EBF1, EBI3, EBNA1BP2, EBPL, ECD, ECE1, ECH1, ECHDC1, ECHDC2, ECHDC3, ECHS1, ECI1, ECI2, ECM1, ECM2, ECSIT, ECT2, EDAR, EDARADD, EDC3, EDC4, EDEM1, EDEM2, EDEM3,
EDF1, EDN1, EDNRA, EDNRB, EDRF1, EEA1, EED, EEF1A1, EEF1AKMT2, EEF1AKMT4, EEF1AKMT4-ECE2, EEF1B2, EEF1D, EEF1E1, EEF1G, EEF2, EEF2K, EEFSEC, EEIG1, EEPD1, EFCAB10, EFCAB12, EFCAB3, EFCAB5, EFCAB6,
EFCC1, EFEMP1, EFEMP2, EFHB, EFHC2, EFHD1, EFHD2, EFNA1, EFNB1, EFNB3, EFR3A, EFTUD2, EGFL7, EGFLAM, EGFR, EGLN2, EGLN3, EGR2, EGR3, EHBP1, EHBP1L1, EHD1, EHD2, EHD3, EHD4,
EHHADH, EHMT1, EHMT2, EI24, EID3, EIF1AX, EIF1B, EIF2A, EIF2AK1, EIF2AK2, EIF2AK3, EIF2AK4, EIF2B1, EIF2B3, EIF2B4, EIF2B5, EIF2D, EIF2S1, EIF2S2, EIF2S3B, EIF3A, EIF3B, EIF3C, EIF3D, EIF3E,
EIF3F, EIF3G, EIF3H, EIF3J, EIF3L, EIF3M, EIF4A1, EIF4A2, EIF4B, EIF4E, EIF4E2, EIF4EBP1, EIF4ENIF1, EIF4G1, EIF4G2, EIF4G3, EIF4H, EIF5, EIF5AL1, EIF5B, EIF6, ELAC2, ELANE, ELAVL2, ELAVL4,
ELF2, ELFN1, ELL2, ELL3, ELMO1, ELMO2, ELMO3, ELMOD2, ELMOD3, ELOA2, ELOB, ELOC, ELOF1, ELOVL2, ELOVL5, ELOVL7, ELP2, ELP3, ELP4, ELP6, EMC1, EMC10, EMC3, EMC4, EMC7,
EMD, EMG1, EMILIN1, EMILIN2, EMILIN3, EML1, EML2, EML3, EML4, EML5, EML6, EMP1, EMSY, ENAH, ENDOV, ENG, ENGASE, ENKUR, ENO1, ENO2, ENO3, ENOPH1, ENOSF1, ENOX1, ENPEP,
ENPP1, ENPP2, ENPP3, ENPP6, ENPP7, ENSA, ENTHD1, ENTPD1, ENTPD5, ENTPD8, ENTR1, ENTREP1, ENTREP3, ENY2, EOGT, EP300, EP400, EPB41, EPB41L1, EPB41L2, EPB41L3, EPB41L5, EPC1, EPC2, EPCAM,
EPDR1, EPHA10, EPHA2, EPHA6, EPHB4, EPHX1, EPHX2, EPN1, EPN2, EPPIN, EPPIN-WFDC6, EPPK1, EPRS1, EPS15, EPS15L1, EPS8, EPS8L2, EQTN, ERAL1, ERAP1, ERBB2, ERBB3, ERBIN, ERC1, ERC2,
ERCC2, ERCC3, ERCC6, ERCC6L, ERCC6L2, ERFE, ERG, ERG28, ERGIC1, ERGIC2, ERGIC3, ERI1, ERI2, ERICH3, ERLIN1, ERLIN2, ERLN, ERMAP, ERMARD, ERMP1, ERN1, ERO1A, ERO1B, ERP27, ERP29,
ERP44, ERRFI1, ERVW-1, ESAM, ESCO1, ESCO2, ESD, ESF1, ESPN, ESPNL, ESR1, ESR2, ESRP1, ESRP2, ESRRB, ESYT1, ESYT2, ESYT3, ETAA1, ETF1, ETFA, ETFB, ETFBKMT, ETFDH, ETHE1,
ETNK2, ETV2, ETV5, ETV6, ETV7, EVA1A, EVA1B, EVI2A, EVI5, EVI5L, EVL, EWSR1, EXD1, EXO1, EXO5, EXOC1, EXOC2, EXOC3, EXOC3L2, EXOC3L4, EXOC4, EXOC7, EXOSC10, EXOSC2, EXOSC9,
EXPH5, EXT2, EXTL3, EYA4, EZH1, EZH2, F11R, F12, F13A1, F13B, F2RL1, F2RL2, F3, F7, F8A1, F8A2, F8A3, F9, FA2H, FAAP100, FAAP20, FABP1, FABP3, FABP4, FABP5,
FABP7, FAF1, FAF2, FAH, FAHD1, FAHD2B, FAIM, FAM107A, FAM110A, FAM110B, FAM111A, FAM111B, FAM114A1, FAM114A2, FAM120A, FAM131B, FAM133B, FAM13B, FAM149B1, FAM156A, FAM156B, FAM161A, FAM161B, FAM162A, FAM163A,
FAM169A, FAM170A, FAM170B, FAM171A1, FAM171B, FAM174A, FAM181A, FAM184A, FAM185A, FAM186B, FAM187B, FAM209A, FAM209B, FAM20A, FAM20C, FAM217B, FAM220A, FAM234A, FAM234B, FAM241B, FAM24B, FAM3A, FAM3C, FAM53A, FAM53C,
FAM76B, FAM81B, FAM89B, FAM8A1, FAM91A1, FAM9B, FAM9C, FANCB, FANCE, FANCM, FANK1, FAR1, FAR2, FARP1, FARP2, FARS2, FARSA, FARSB, FASN, FASTK, FASTKD1, FASTKD2, FAT1, FAT2, FAT4,
FATE1, FAXC, FAXDC2, FBF1, FBH1, FBL, FBLIM1, FBLN1, FBLN2, FBLN5, FBLN7, FBN1, FBN2, FBP1, FBXL12, FBXL13, FBXL15, FBXL17, FBXL19, FBXL20, FBXL22, FBXL5, FBXL7, FBXO11, FBXO15,
FBXO17, FBXO2, FBXO21, FBXO24, FBXO27, FBXO3, FBXO31, FBXO33, FBXO38, FBXO4, FBXO7, FBXO8, FBXO9, FBXW10, FBXW2, FBXW4, FBXW5, FBXW9, FCAMR, FCER1A, FCER1G, FCGR1A, FCGR2A, FCGRT, FCHO1,
FCHO2, FCHSD1, FCHSD2, FCN2, FCN3, FCRL1, FCRL3, FCRL4, FCRL5, FCRLB, FCSK, FDCSP, FDFT1, FDPS, FDX1, FDX2, FDXR, FECH, FEM1C, FEN1, FER, FER1L5, FERMT2, FERMT3, FES,
FETUB, FEZ2, FEZF1, FFAR3, FGA, FGB, FGD2, FGD4, FGD5, FGF1, FGF18, FGF22, FGF8, FGFBP1, FGFBP2, FGFR1, FGFR1OP2, FGFR2, FGFR4, FGG, FGGY, FGL1, FGL2, FHIP1B, FHL5,
FHOD1, FIGNL1, FILIP1L, FIP1L1, FIS1, FITM1, FITM2, FKBP10, FKBP11, FKBP15, FKBP2, FKBP3, FKBP4, FKBP5, FKBP6, FKBP7, FKBP8, FKBP9, FKBPL, FLACC1, FLAD1, FLG, FLG2, FLII, FLNA,
FLNB, FLNC, FLOT1, FLOT2, FLRT2, FLRT3, FLT1, FLT3, FLVCR2, FLYWCH1, FMN1, FMNL1, FMNL3, FMO1, FMO3, FMO4, FMO5, FMOD, FMR1, FMR1NB, FN1, FN3KRP, FNBP1, FNBP1L, FNBP4,
FNDC1, FNDC3A, FNDC3B, FNDC7, FNDC8, FNIP1, FOLH1, FOLR2, FOLR3, FOS, FOSB, FOXA1, FOXA2, FOXA3, FOXD4, FOXD4L1, FOXJ1, FOXJ2, FOXJ3, FOXK1, FOXK2, FOXL2, FOXM1, FOXN1, FOXP1,
FOXP4, FOXR2, FOXRED1, FOXRED2, FRAS1, FRAT1, FREM1, FRK, FRMD1, FRMD4A, FRMD4B, FRMD6, FRMD8, FRMPD1, FRS2, FRY, FRYL, FRZB, FSCB, FSCN1, FSCN3, FSD1, FSHR, FSIP2, FST,
FTCD, FTH1, FTHL17, FTL, FTSJ3, FUBP3, FUCA1, FUCA2, FUNDC2, FUOM, FURIN, FUS, FUT3, FUT4, FUT5, FUT7, FXR1, FXR2, FXYD1, FXYD2, FXYD3, FXYD5, FXYD6-FXYD2, FYB1, FYCO1,
FYRD1, FYTTD1, FZD2, FZR1, G3BP1, G3BP2, G6PC1, G6PC2, GAA, GAB3, GABARAP, GABARAPL1, GABARAPL2, GABPB1, GABRB3, GAD1, GAD2, GADL1, GAK, GAL3ST4, GALC, GALE, GALK1, GALM, GALNS,
GALNT14, GALNT15, GALNT2, GALNT6, GALNTL5, GALP, GALT, GAMT, GANAB, GAPDH, GAPDHS, GAPT, GAPVD1, GAREM1, GARIN1A, GARIN1B, GARIN2, GARIN3, GARIN4, GARIN5A, GARNL3, GARS1, GART, GAS1, GAS2,
GASK1A, GASK1B, GATAD2A, GATAD2B, GATD3, GATM, GBA1, GBA2, GBE1, GBGT1, GBP2, GBP4, GBP7, GC, GCAT, GCC2, GCDH, GCFC2, GCG, GCGR, GCH1, GCHFR, GCLC, GCLM, GCM1,
GCN1, GCNA, GCNT2, GCNT7, GCSH, GDA, GDAP1, GDAP2, GDF2, GDF6, GDF7, GDI1, GDI2, GDNF, GDPD5, GEMIN2, GEMIN4, GEMIN6, GET1, GET3, GET4, GFER, GFI1, GFM1, GFM2,
GFPT1, GFPT2, GFRA2, GFRA3, GFRA4, GFUS, GGA1, GGA2, GGA3, GGCX, GGH, GGN, GGPS1, GGT1, GGT5, GGT6, GH1, GHDC, GHR, GHRHR, GHSR, GID4, GIGYF1, GIGYF2, GIMAP2,
GIMAP4, GIMAP7, GIMAP8, GINM1, GINS2, GINS4, GIPC1, GIPC2, GIPR, GIT1, GIT2, GJA4, GJA9, GJB1, GJB5, GJB6, GJC3, GK, GK2, GK3, GKAP1, GKN1, GLB1, GLCCI1, GLCE,
GLDC, GLE1, GLG1, GLIPR1L1, GLIPR1L2, GLIPR2, GLIS3, GLO1, GLOD4, GLP1R, GLRX, GLRX2, GLRX3, GLRX5, GLS2, GLT8D1, GLT8D2, GLTPD2, GLUL, GLYAT, GLYATL1, GLYCTK, GLYR1, GMCL1, GMCL2,
GMEB2, GMFB, GMIP, GML, GMNN, GMPPB, GMPR2, GMPS, GNA11, GNA12, GNA13, GNA14, GNA15, GNAI2, GNAI3, GNAL, GNAQ, GNAS, GNB1, GNB2, GNE, GNG11, GNG12, GNG2, GNG3,
GNG5, GNGT2, GNL1, GNL3, GNMT, GNPDA1, GNPNAT1, GNPTAB, GNPTG, GNRHR, GNS, GOLGA1, GOLGA2, GOLGA3, GOLGA4, GOLGA6A, GOLGA7, GOLGA8A, GOLGA8B, GOLGB1, GOLIM4, GOLM1, GOLM2, GOLPH3, GOLPH3L,
GOLT1A, GOLT1B, GON7, GOPC, GORAB, GORASP1, GORASP2, GOSR1, GOT1L1, GOT2, GP1BB, GP2, GP9, GPA33, GPAA1, GPAM, GPAT2, GPAT3, GPAT4, GPATCH11, GPATCH4, GPATCH8, GPBAR1, GPBP1, GPBP1L1,
GPC5, GPCPD1, GPD1, GPD2, GPER1, GPHN, GPHRA, GPKOW, GPLD1, GPN1, GPN3, GPNMB, GPR107, GPR132, GPR135, GPR137, GPR15, GPR157, GPR158, GPR160, GPR171, GPR176, GPR179, GPR18, GPR180,
GPR183, GPR39, GPR50, GPR55, GPR61, GPR82, GPR87, GPRASP2, GPRC5B, GPRC5C, GPRC5D, GPRIN1, GPRIN2, GPS1, GPS2, GPSM3, GPT, GPX2, GPX3, GPX4, GRAMD1C, GRAP2, GRB10, GRB14, GRB2,
GRB7, GREM1, GRHL3, GRHPR, GRID1, GRID2, GRINA, GRIPAP1, GRK2, GRK4, GRK5, GRM1, GRN, GRPEL1, GRPEL2, GRPR, GRSF1, GRTP1, GSAP, GSC, GSDMD, GSDME, GSG1, GSK3A, GSK3B,
GSN, GSR, GSTA1, GSTA2, GSTA4, GSTCD, GSTK1, GSTM1, GSTM2, GSTM3, GSTM4, GSTO1, GSTO2, GSTP1, GSTT2B, GTF2A1, GTF2B, GTF2F1, GTF2H1, GTF2H2C, GTF2H3, GTF2H5, GTF2I, GTF2IRD2B, GTF3C1,
GTF3C2, GTF3C4, GTF3C5, GTF3C6, GTPBP1, GTPBP2, GTPBP4, GTPBP8, GTSE1, GTSF1, GUCA1ANB-GUCA1A, GUCD1, GUK1, GUSB, GXYLT1, GYG2, GYPC, GYPE, GYS1, GYS2, GZMA, GZMB, GZMH, GZMK, GZMM,
H1-10, H1-3, H1-4, H1-5, H1-7, H2AC1, H2AC25, H2AC4, H2AP, H2BC1, H2BC12, H2BC18, H2BC21, H2BC4, H2BW1, H3-3B, H3-4, H3-5, H3C7, H4C15, H6PD, HAAO, HABP2, HABP4, HACD2,
HACD3, HACE1, HACL2, HADH, HADHA, HADHB, HAGH, HAL, HAMP, HAO1, HAO2, HARBI1, HARS1, HAS3, HASPIN, HAT1, HAUS1, HAUS6, HAUS7, HAVCR1, HAVCR2, HAX1, HBA1, HBA2, HBB,
HBD, HBP1, HBQ1, HBZ, HCAR2, HCAR3, HCCS, HCFC1, HCFC1R1, HCFC2, HCK, HCLS1, HCST, HDAC1, HDAC10, HDAC11, HDAC2, HDAC4, HDAC5, HDAC6, HDAC7, HDGF, HDGFL1, HDGFL2, HDHD2,
HDHD3, HDHD5, HDLBP, HEATR3, HEATR4, HEATR5A, HEATR9, HEBP1, HEBP2, HECTD1, HECTD3, HECTD4, HECW2, HEG1, HELLS, HELQ, HELZ, HELZ2, HENMT1, HEPACAM, HEPN1, HERC1, HERC6, HERPUD1, HERPUD2,
HES6, HEXA, HEXB, HEXIM2, HEY2, HGD, HGFAC, HGS, HGSNAT, HHAT, HHEX, HHIP, HHIPL2, HIBADH, HIBCH, HIC1, HIC2, HID1, HIF1A, HIF3A, HINFP, HINT1, HINT2, HIP1, HIP1R,
HIPK1, HIPK2, HIPK4, HIRIP3, HIVEP1, HJV, HKDC1, HLA-A, HLA-B, HLA-C, HLA-DPA1, HLA-DRA, HLA-DRB5, HLA-E, HLCS, HLF, HLTF, HM13, HMBOX1, HMBS, HMCES, HMCN2, HMG20A, HMG20B, HMGA1,
HMGB1, HMGB2, HMGB4, HMGCL, HMGCR, HMGCS1, HMGCS2, HMGN1, HMGXB4, HMMR, HMOX2, HMX2, HNF1A, HNF1B, HNF4G, HNMT, HNRNPA0, HNRNPA1, HNRNPA2B1, HNRNPA3, HNRNPAB, HNRNPC, HNRNPD, HNRNPDL, HNRNPF,
HNRNPH1, HNRNPH3, HNRNPK, HNRNPL, HNRNPLL, HNRNPM, HNRNPR, HNRNPU, HNRNPUL1, HOGA1, HOMER1, HOMER2, HOMEZ, HOOK1, HOOK2, HOOK3, HORMAD1, HORMAD2, HOXA1, HOXA11, HOXA5, HOXB13, HOXB4, HOXB7, HP1BP3,
HPCAL1, HPD, HPGD, HPN, HPRT1, HPS4, HPS5, HPSE, HPSE2, HPX, HRC, HRH2, HRNR, HS1BP3, HS2ST1, HS3ST1, HS3ST3A1, HS3ST3B1, HSD11B1, HSD11B1L, HSD11B2, HSD17B10, HSD17B11, HSD17B12, HSD17B13,
HSD17B2, HSD17B3, HSD17B4, HSD17B6, HSD17B7, HSD17B8, HSD3B2, HSD3B7, HSDL2, HSF1, HSF2BP, HSF5, HSFX1, HSFX2, HSFY1, HSFY2, HSP90AA1, HSP90AB1, HSP90B1, HSPA12B, HSPA13, HSPA14, HSPA1A, HSPA1B, HSPA1L,
HSPA4, HSPA4L, HSPA5, HSPA6, HSPA8, HSPA9, HSPB1, HSPB6, HSPB7, HSPB9, HSPBAP1, HSPD1, HSPE1, HSPG2, HSPH1, HTATIP2, HTATSF1, HTN3, HTR2A, HTR7, HTRA2, HTRA3, HUS1B, HUWE1, HVCN1,
HYAL3, HYCC1, HYCC2, HYDIN, HYI, HYLS1, HYOU1, HYPK, IAH1, IAPP, IARS1, IARS2, IBA57, IBTK, ICA1, ICA1L, ICAM1, ICAM3, ICE1, ICE2, ICMT, ICOS, ICOSLG, ID1, ID2,
IDE, IDH1, IDH2, IDH3G, IDI1, IDNK, IDS, IDUA, IER5, IFFO1, IFI16, IFI27L2, IFI30, IFIH1, IFIT1, IFIT3, IFIT5, IFNAR1, IFNGR1, IFNW1, IFT122, IFT172, IFT22, IFT38, IFT43,
IFT54, IFT56, IFT57, IFT70A, IFT74, IFT80, IFT88, IGDCC3, IGF1, IGF2, IGF2BP2, IGF2BP3, IGF2R, IGFALS, IGFBP1, IGFBP2, IGFBP3, IGFBP4, IGFBP6, IGFBP7, IGFBPL1, IGFN1, IGLL1, IGSF1, IGSF10,
IGSF11, IGSF8, IGSF9, IHH, IHO1, IKBIP, IKBKB, IKBKG, IKZF1, IKZF2, IKZF3, IL11, IL12RB1, IL13RA1, IL13RA2, IL15, IL16, IL17RD, IL17RE, IL18, IL18R1, IL1R1, IL1R2, IL1RAP, IL1RAPL1,
IL1RAPL2, IL1RN, IL20, IL21R, IL22RA1, IL22RA2, IL25, IL2RG, IL32, IL33, IL33R, IL37, IL38, IL4I1, IL4R, IL6ST, IL7, IL7R, ILDR1, ILF2, ILF3, ILKAP, IMMT, IMP4, IMPA1,
IMPACT, IMPDH2, INCA1, INCENP, INF2, ING1, ING3, ING4, ING5, INHA, INHBA, INHBC, INHBE, INO80, INO80C, INO80D, INPP1, INPP4A, INPP4B, INPP5D, INPP5F, INPP5K, INS, INSIG2, INSL3,
INSL6, INSR, INTS1, INTS10, INTS11, INTS12, INTS13, INTS14, INTS2, INTS3, INTS4, INTS6, INTS7, INTS8, IPCEF1, IPO11, IPO13, IPO5, IPO7, IPO8, IPPK, IQCB1, IQCE, IQCF1, IQCF3,
IQCN, IQGAP1, IQGAP2, IQSEC1, IQSEC2, IQUB, IRAG1, IRAG2, IRAK2, IRF1, IRF2, IRF2BP1, IRF2BP2, IRF2BPL, IRF3, IRF4, IRF9, IRGC, IRGQ, IRS1, IRS2, IRX4, ISCA2, ISCU, ISG15,
ISG20L2, ISL1, ISOC1, ISOC2, IST1, ISY1-RAB43, ISYNA1, ITFG1, ITFG2, ITGA1, ITGA11, ITGA2, ITGA3, ITGA4, ITGA5, ITGA6, ITGA7, ITGA9, ITGAM, ITGAV, ITGAX, ITGB1, ITGB1BP1, ITGB2, ITGB3,
ITGB3BP, ITGB4, ITGB5, ITGB6, ITIH1, ITIH2, ITIH3, ITIH4, ITIH5, ITK, ITLN1, ITM2A, ITM2B, ITM2C, ITPKB, ITPKC, ITPR1, ITPR2, ITPR3, ITPRID1, ITPRID2, ITPRIP, ITPRIPL1, ITPRIPL2, ITSN1,
ITSN2, IVD, IVNS1ABP, IWS1, IYD, IZUMO1, IZUMO2, IZUMO4, JADE2, JAG1, JAK1, JAKMIP1, JAKMIP3, JAML, JARID2, JAZF1, JCAD, JCHAIN, JHY, JMJD1C, JOSD1, JPH2, JPT1, JPT2, JRKL,
JUN, JUP, KALRN, KANK1, KANK2, KANK3, KANSL1, KANSL1L, KANSL2, KANSL3, KASH5, KAT2A, KAT2B, KAT5, KAT6A, KAT7, KATNAL2, KATNBL1, KAZN, KBTBD12, KBTBD6, KBTBD7, KCMF1, KCNA3, KCNAB1,
KCND1, KCNE1, KCNF1, KCNH5, KCNIP1, KCNJ11, KCNJ13, KCNJ16, KCNJ5, KCNK10, KCNK16, KCNK17, KCNK6, KCNMA1, KCNMB1, KCNMB3, KCNN4, KCNQ1, KCNT1, KCNU1, KCTD11, KCTD12, KCTD17, KCTD18, KCTD19,
KCTD20, KCTD21, KCTD3, KCTD9, KDELR2, KDM1A, KDM1B, KDM2A, KDM2B, KDM3A, KDM4B, KDM4C, KDM4D, KDM5A, KDM8, KEL, KGD4, KHDC1, KHDC3L, KHDC4, KHDRBS1, KHDRBS3, KHK, KHNYN, KHSRP,
KIAA0040, KIAA0232, KIAA0319L, KIAA0586, KIAA1191, KIAA1217, KIAA1549, KIAA2013, KIDINS220, KIF12, KIF13A, KIF13B, KIF15, KIF16B, KIF18A, KIF18B, KIF19, KIF1A, KIF1B, KIF1C, KIF20B, KIF21A, KIF22, KIF24, KIF26A,
KIF27, KIF2A, KIF2B, KIF2C, KIF3A, KIF3B, KIF4A, KIF5B, KIF6, KIF7, KIF9, KIFAP3, KIFC1, KIFC2, KIFC3, KIN, KIRREL1, KISS1R, KIZ, KLB, KLC1, KLC3, KLC4, KLF11, KLF12,
KLF13, KLF16, KLF17, KLF3, KLF4, KLF5, KLF6, KLF7, KLF9, KLHDC10, KLHDC3, KLHDC7A, KLHDC9, KLHL10, KLHL11, KLHL12, KLHL13, KLHL15, KLHL2, KLHL22, KLHL25, KLHL27, KLHL28, KLHL35, KLHL4,
KLHL6, KLHL7, KLK1, KLK11, KLK2, KLK5, KLK6, KLK8, KLKB1, KLRC2, KLRG2, KLRK1, KMT2A, KMT2B, KMT2C, KMT2D, KMT2E, KMT5A, KMT5B, KNG1, KNL1, KNOP1, KNSTRN, KNTC1, KPNA1,
KPNA2, KPNA3, KPNA4, KPNA5, KPNA6, KPNB1, KREMEN2, KRI1, KRR1, KRT1, KRT10, KRT13, KRT14, KRT15, KRT16, KRT18, KRT19, KRT2, KRT222, KRT23, KRT33A, KRT4, KRT5, KRT6A, KRT7,
KRT71, KRT72, KRT76, KRT8, KRT80, KRT9, KRTAP11-1, KRTAP21-3, KRTAP5-3, KRTAP6-2, KRTCAP2, KRTDAP, KSR2, KTN1, KY, KYNU, L1CAM, L1TD1, L2HGDH, L3HYPDH, L3MBTL3, L3MBTL4, LACC1, LACRT, LACTB,
LACTB2, LAD1, LAGE3, LAIR1, LAMA1, LAMA2, LAMA4, LAMA5, LAMB1, LAMB4, LAMC1, LAMP1, LAMP2, LAMP3, LAMP5, LAMTOR1, LAMTOR2, LAMTOR3, LAMTOR5, LANCL1, LANCL2, LAP3, LARP1, LARP1B, LARP4,
LARP4B, LARP6, LARP7, LARS1, LARS2, LAS1L, LASP1, LATS1, LATS2, LBP, LBR, LBX1, LCA5, LCA5L, LCMT1, LCN1, LCN2, LCOR, LCP2, LDAF1, LDAH, LDHA, LDHAL6B, LDHC, LDHD,
LDLR, LDLRAD3, LDLRAD4, LEAP2, LECT2, LEF1, LEFTY1, LEFTY2, LEMD1, LEMD2, LEMD3, LENG1, LENG8, LEO1, LEPROT, LETM1, LETM2, LGALS1, LGALS3BP, LGALS8, LGALS9C, LGI4, LGMN, LGR4, LGR6,
LHB, LHCGR, LHPP, LHX8, LHX9, LIAS, LIG4, LILRA2, LILRA4, LILRB2, LILRB4, LILRB5, LIMA1, LIMCH1, LIMD1, LIME1, LIMK2, LIMS1, LIMS2, LIMS3, LIMS4, LIN52, LIN7A, LIN7B, LIN9,
LIPC, LIPE, LIPH, LIPJ, LIPT1, LITAF, LIX1L, LLGL1, LLGL2, LMAN1, LMAN2, LMAN2L, LMBR1, LMBR1L, LMBRD2, LMCD1, LMF1, LMF2, LMLN, LMNA, LMNB1, LMNB2, LMNTD1, LMO7, LMOD1,
LMTK2, LNPEP, LNPK, LNX1, LOC100288966, LOC102723996, LOC102724023, LOC102724197, LOC102724428, LOC102724560, LOC107987479, LOC112694756, LONP1, LONRF1, LOXHD1, LOXL3, LOXL4, LPA, LPAR1, LPAR3, LPAR6, LPCAT4, LPGAT1, LPIN1, LPIN2,
LPP, LPXN, LRAT, LRATD1, LRBA, LRCH1, LRCH3, LRCH4, LRFN4, LRG1, LRGUK, LRIF1, LRIG1, LRIG3, LRIT1, LRP10, LRP12, LRP5, LRPAP1, LRPPRC, LRRC17, LRRC19, LRRC23, LRRC25, LRRC26,
LRRC27, LRRC32, LRRC34, LRRC37A3, LRRC37B, LRRC3B, LRRC41, LRRC43, LRRC47, LRRC52, LRRC55, LRRC58, LRRC59, LRRC61, LRRC69, LRRC8A, LRRC8B, LRRC9, LRRCC1, LRRFIP1, LRRFIP2, LRRIQ1, LRRK2, LRRN1, LRSAM1,
LRTM1, LRTM2, LRTM3, LRTOMT, LRWD1, LSG1, LSM1, LSM11, LSM12, LSM14A, LSM14B, LSM2, LSM4, LSM8, LSMEM1, LSP1, LSR, LTA4H, LTBP1, LTBP3, LTBP4, LTBR, LTF, LTN1, LUC7L2,
LUC7L3, LUM, LURAP1L, LUZP1, LUZP4, LVRN, LY6E, LY75-CD302, LY86, LY96, LYAR, LYN, LYPD1, LYPD4, LYPD6, LYPD6B, LYPLA1, LYPLA2, LYPLAL1, LYRM2, LYRM4, LYRM9, LYSMD3, LYSMD4, LYST,
LYVE1, LYZL1, LYZL2, LYZL4, LYZL6, LZIC, LZTFL1, LZTS1, LZTS2, M1AP, M6PR, MACF1, MACO1, MACROD2, MACROH2A1, MAD1L1, MAD2L1, MADCAM1, MADD, MAEA, MAEL, MAF1, MAGEA1, MAGEA11, MAGEA3,
MAGEA6, MAGEA9, MAGEA9B, MAGEB1, MAGEB10, MAGEB18, MAGEB2, MAGEB3, MAGEB4, MAGEB6, MAGEC3, MAGED1, MAGED2, MAGED4, MAGED4B, MAGEH1, MAGI1, MAGI3, MAGOHB, MAGT1, MAJIN, MAK16, MAL2, MALT1, MAMDC2,
MAMDC4, MAMLD1, MAMSTR, MAN1A1, MAN1B1, MAN1C1, MAN2A1, MAN2A2, MAN2B1, MAN2B2, MAN2C1, MANEA, MANEAL, MANF, MANSC1, MAOA, MAOB, MAP10, MAP1B, MAP1LC3B, MAP1S, MAP2K1, MAP2K2, MAP2K4, MAP2K7,
MAP3K11, MAP3K12, MAP3K13, MAP3K15, MAP3K2, MAP3K20, MAP3K5, MAP3K7, MAP3K8, MAP4, MAP4K2, MAP4K3, MAP4K4, MAP4K5, MAP7, MAP7D1, MAP7D2, MAP7D3, MAPK1, MAPK12, MAPK13, MAPK14, MAPK15, MAPK7, MAPKAPK2,
MAPKAPK5, MAPKBP1, MAPRE1, MAPT, MARCHF10, MARCHF4, MARCHF5, MARCHF6, MARCHF7, MARCHF8, MARCKS, MARCKSL1, MARCO, MARCOL, MARF1, MARK3, MARK4, MARS1, MARVELD3, MASP1, MASP2, MAST2, MAST3, MAST4, MAT1A,
MAT2A, MAT2B, MATCAP2, MATK, MATN2, MATR3, MAU2, MAVS, MAX, MAZ, MB21D2, MBD1, MBD4, MBD6, MBL2, MBNL1, MBNL3, MBOAT1, MBOAT2, MBTPS1, MC2R, MCAM, MCAT, MCC, MCCC1,
MCCC2, MCEE, MCF2, MCF2L2, MCFD2, MCL1, MCM10, MCM3, MCM4, MCM7, MCM8, MCMBP, MCMDC2, MCOLN1, MCPH1, MCRIP1, MCRIP2, MCRS1, MCTP1, MCTP2, MCU, MCUR1, MDC1, MDH1B, MDH2,
MDM4, MDN1, MDP1, MEA1, MECOM, MECP2, MECR, MED12, MED13, MED15, MED20, MED21, MED22, MED23, MED25, MED29, MED31, MED4, MED6, MED8, MEDAG, MEF2A, MEF2B, MEF2D, MEGF11,
MEIOC, MEIS2, MEIS3, MELK, MELTF, MEMO1, MEN1, MEOX1, MEP1B, MEPCE, MESD, MEST, METAP1, METAP2, METRNL, METTL1, METTL13, METTL14, METTL15, METTL21A, METTL22, METTL23, METTL2B, METTL3, METTL4,
METTL5, METTL8, MEX3B, MFAP1, MFAP3, MFAP3L, MFAP4, MFAP5, MFF, MFGE8, MFN1, MFN2, MFSD1, MFSD12, MFSD2A, MFSD6L, MFSD8, MGA, MGARP, MGAT4A, MGAT4C, MGAT5, MGLL, MGMT, MGST1,
MGST2, MGST3, MIA3, MIB1, MIB2, MICAL1, MICAL2, MICAL3, MICALL1, MICALL2, MICB, MICOS10-NBL1, MICOS13, MICU1, MICU2, MIDEAS, MIEF2, MIER1, MIER3, MIF4GD, MIGA1, MILR1, MIMS2, MINDY1, MINDY3,
MINDY4, MINK1, MIOS, MIPEP, MIS18A, MIS18BP1, MITD1, MIURF, MKLN1, MKNK2, MKRN1, MKRN2, MKS1, MLEC, MLF1, MLF2, MLH1, MLLT10, MLLT3, MLLT6, MLPH, MLST8, MLXIPL, MMAA, MMAB,
MMACHC, MMP1, MMP10, MMP12, MMP15, MMP16, MMP19, MMP2, MMP23B, MMP28, MMRN1, MMS22L, MMUT, MNAT1, MNDA, MNMIP1, MNS1, MNT, MOB1A, MOB2, MOB3B, MOB4, MOCOS, MOCS2, MOGAT1,
MOGS, MOK, MON1A, MON2, MORC1, MORC2, MORC4, MORF4L1, MORF4L2, MORN5, MOSMO, MOSPD2, MOSPD3, MOV10, MOV10L1, MPC1, MPC1L, MPG, MPHOSPH10, MPHOSPH6, MPHOSPH8, MPLKIP, MPND, MPO, MPP3,
MPP7, MPRIP, MPST, MPV17, MPZ, MPZL1, MPZL2, MRAP, MRAS, MRC1, MRC2, MRE11, MREG, MRFAP1L1, MRGBP, MRGPRD, MRGPRX3, MRI1, MRM1, MRM3, MROH1, MROH2B, MROH7, MRPL10, MRPL13,
MRPL14, MRPL17, MRPL20, MRPL24, MRPL33, MRPL35, MRPL36, MRPL37, MRPL4, MRPL41, MRPL43, MRPL44, MRPL45, MRPL49, MRPL51, MRPL52, MRPL57, MRPS15, MRPS16, MRPS18A, MRPS27, MRPS31, MRPS34, MRPS5, MRPS9

Set: ENDOCRINE GLAND
